Organism: Candida dubliniensis CD36
Source: Gene Ontology annotations
Aspect: biological process
Evidence codes: IEA electronic annotation

Genes annotated directly (3):
- MEC1 (protein kinase): acts upstream of or within, IEA
- HTA1 (Hta1p): acts upstream of or within, IEA
- TEL1 (DNA-binding protein kinase): acts upstream of or within, IEA

Further genes annotated to more specific terms (11):
CDC7, GCN2, RAD53, MRE11, BMH1, CDC45, CD36_65610, CDC28, GCN1, CD36_60470, MEC3

GO term: mitotic DNA damage checkpoint signaling
A signal transduction process involved in mitotic DNA damage checkpoint.
Identifier: GO:0044773
Synonyms: intracellular signaling cascade involved in mitotic DNA damage checkpoint; mitotic DNA damage checkpoint; signal transduction involved in mitotic DNA damage checkpoint
Parent terms: is a DNA damage checkpoint signaling; is a mitotic DNA integrity checkpoint signaling
Child terms with annotated genes: mitotic G2 DNA damage checkpoint signaling (4); mitotic G1 DNA damage checkpoint signaling (2); mitotic intra-S DNA damage checkpoint signaling (9)
